purine-pyrimidine metabolic disorder
Mus musculus, Alliance of Genome Resources disease annotations

An inherited metabolic disorder involving dysfunction of purine and pyrimidine metabolism.

Identifier: DOID:653
Synonyms: inborn errors of purine-pyrimidine metabolism; purine-pyrimidine metabolism, inborn errors
Parent terms: is a inherited metabolic disorder
Child terms with annotated genes: adenylosuccinase lyase deficiency (1); orotic aciduria (2); xanthinuria (6); adenine phosphoribosyltransferase deficiency (1); poor metabolism of thiopurines (2); phosphoribosylpyrophosphate synthetase superactivity (2); gout (16); dihydropyrimidine dehydrogenase deficiency (2); Lesch-Nyhan syndrome (3); adenosine deaminase deficiency (1); purine nucleoside phosphorylase deficiency (2)
Evidence codes: IEA electronic annotation

Associated genes (5):
- Atic (5-aminoimidazole-4-carboxamide ribonucleotide formyltransferase/IMP cyclohydrolase): implicated via orthology, IEA based on ATIC (Hsa)
- Dpys (dihydropyrimidinase): implicated via orthology, IEA based on DPYS (Hsa)
- Pnp (purine-nucleoside phosphorylase): implicated via orthology, IEA based on PNP (Hsa)
- Pnp2 (purine-nucleoside phosphorylase 2): implicated via orthology, IEA based on PNP (Hsa)
- Umps (uridine monophosphate synthetase): implicated via orthology, IEA based on UMPS (Hsa)

Further genes annotated to more specific terms (30):
Mmp2, Aox1, Mmp9, Aox3, Mmp3, Abcg3, Adrb3, Prps1l3, Abcg2, Nudt15, Tpmt, Aprt, A1cf, Adsl, Slc17a3, Umod, Mocos, Dpyd, Il33, Hp, Prps1, Aox4, Xdh, Ada, Aox2,
Trpa1, Uox, Cad, Xrcc1, Hprt1
